Organism: Gallus gallus
Source: miRecords validated targets

Validated targets (1):
- NRP1 (neuropilin 1): PMID 21503876

microRNA: gga-mir-9
